# interleukin-15-mediated signaling pathway

Organism: Macaca mulatta
Source: Gene Ontology annotations
Aspect: biological process
Evidence codes: IBA biological aspect of ancestor; IEA electronic annotation; ISS sequence or structural similarity

The series of molecular signals initiated by interleukin-15 binding to its receptor on the surface of a target cell, and ending with the regulation of a downstream cellular process, e.g. transcription.

Genes annotated directly (7):
- IL2RB (interleukin 2 receptor subunit beta): involved in, IEA
- LOC114669853: involved in, IBA
- STAT3 (signal transducer and activator of transcription 3): involved in, IEA
- JAK3 (Janus kinase 3): involved in, IBA
- IL15 (interleukin 15): involved in, IEA; ISS
- PLCB1 (phospholipase C beta 1): involved in, IEA
- IL15RA (interleukin 15 receptor subunit alpha): involved in, IEA; IBA

Genes annotated directly: involved in, IBA; IEA (4):
IL2RG, STAT5A, CD4, JAK1

Identifier: GO:0035723
Synonyms: IL-15-mediated signaling pathway; interleukin-15-mediated signalling pathway
Parent terms: is a cytokine-mediated signaling pathway; part of cellular response to interleukin-15
